Organism: Homo sapiens
Source: Enrichr library Reactome 2022
Set type: genes taking part in a curated pathway
Resource: https://reactome.org/download-data

Genes (19):
- POLD1 (DNA polymerase delta 1, catalytic subunit)
- BLM (BLM RecQ like helicase)
- WRN (WRN RecQ like helicase)
- TERF1 (telomeric repeat binding factor 1)
- POLD2 (DNA polymerase delta 2, accessory subunit)
- RPA3 (replication protein A3)
- POLR1B (RNA polymerase I subunit B)
- POLD4 (DNA polymerase delta 4, accessory subunit)
- FEN1 (flap structure-specific endonuclease 1)
- POT1 (protection of telomeres 1)
- ACD (ACD shelterin complex subunit and telomerase recruitment factor)
- DNA2 (DNA replication helicase/nuclease 2)
- LRIG1 (leucine rich repeats and immunoglobulin like domains 1)
- POLR1A (RNA polymerase I subunit A)
- TINF2 (TERF1 interacting nuclear factor 2)
- TERF2 (telomeric repeat binding factor 2)
- PCNA (proliferating cell nuclear antigen)
- TERF2IP (TERF2 interacting protein)
- POLD3 (DNA polymerase delta 3, accessory subunit)

Gene set: Processive Synthesis On C-strand Of Telomere R-HSA-174414
